GO term: Mullerian duct regression
Species: Homo sapiens
Database: Gene Ontology annotations
Description: The process in which the Mullerian ducts, primordia of the oviducts, uterus and upper vagina, undergo regression in male embryos.
Identifier: GO:0001880
Parent terms: is a developmental process involved in reproduction; is a anatomical structure regression; part of male sex differentiation
Aspect: biological process
Evidence codes: IBA biological aspect of ancestor; IDA direct assay; IEA electronic annotation; IMP mutant phenotype; NAS non-traceable author statement

Genes annotated directly (3):
- AMH (anti-Mullerian hormone): involved in, IDA PMID:14695376; NAS PMID:14750901; IMP PMID:34155118; NAS PMID:34155118; 1 more
- AMHR2 (anti-Mullerian hormone receptor type 2): involved in, NAS PMID:14750901; NAS PMID:34155118
- SMAD5 (SMAD family member 5): involved in, IEA

Complexes and other annotated entities (1):
- AMH-AMHR2 reproduction development complex: involved in, NAS PMID:34155118
